Organism: Rattus norvegicus
Source: Rat Genome Database disease ontology annotations
Evidence codes: ISO sequence orthology

Genes annotated directly (1):
- Col2a1 (collagen type II alpha 1 chain): ISO from ClinVar PMID:15671297; ISO PMID:15671297

Disease: Rhegmatogenous Retinal Detachment, Autosomal Dominant
This is a hereditary autosomal dominant disorder characterized by retinal detachment due to retinal tearing at the time of posterior vitreous detachment and PATHOLOGICAL MYOPIA
Identifier: DOID:9007109
Synonyms: DRRD
Parent terms: is a retinal detachment; is a Hereditary Eye Diseases
